# ZFP3 (ZFP3 zinc finger protein)

Organism: Homo sapiens
Source: ChEA3 tissue library, innate immunity
Content: genes co-expressed with the factor in samples of this tissue

Co-expressed genes (300):
SEPTIN14P19, RP11-618P13.1, CRTAM, RFESD, NEK7, NRBF2P5, FOXP3, NPM1P19, TRBJ1-1, HERC2P7, TRAV26-2, TRAJ39, RPSAP10, YY1P1, TRAT1, GS1-259H13.7, TRAV34, NDUFA3P2, TRAJ37, SLC25A39P2, RP11-777B9.4, PRAMEF20, RP11-63N3.2, RP11-856M7.8, NUTF2P5,
AC007790.4, OFD1P5Y, SNRPCP19, TRBJ1-3, AC006042.8, CTD-2561J22.1, GPR149, QNG1, ATP5F1CP1, WDR82P1, FAM86KP, CRIPTOP6, GOLGA2P6, C16orf78, SACK1D, AC079305.5, RP11-571F15.2, APOOP5, RP11-417N10.5, NR2E3, AC005077.8, ZBED2, TAS2R64P, RPL26P35, SEPTIN14P8,
AC092835.2, AC018463.4, TRBV7-3, RP11-1G11.2, TRAV21, RP11-545M17.3, TIGIT, RP11-252P18.1, GABRR3, BICDL1, PRKCQ, AC092798.2, TRBJ1-4, AC024937.6, RP11-305B6.1, HNRNPKP3, TRBJ1-6, AC017083.2, GAPDHP24, TRAM1, TRGV10, ERAP1, RAET1G, TRBJ1-2, GRHL3,
MED12L, TRAJ31, AFTPH, VCAM1, ARRDC5, AC013264.1, RECQL, CYP2F1, OSBPL3, IQGAP1, CRYBG1, CTD-2218G20.1, MTOR, ADRB3, RPL7AP34, SLC25A43, BPIFB9P, FAM177B, MPZL3, EPHA6, MAP2K4P1, RP4-742C19.12, RP11-114H23.3, SEC24B, TM9SF2,
RP1-168P16.3, EEF1A1P26, RP11-493L12.6, EBLN2, CTD-2245F17.3, BX255923.2, GPR19, LPCAT3, EXOSC10, ICOS, ZBTB1, SMG8, CYCS, RP4-778K6.1, CD46, ANO3, ATP10D, RPS26P8, PTPRC, PSMC1P11, HACD2, LRRC37A15P, PARP4, MTMR12, AAGAB,
CD96, TMEM168, FRG1BP, C3orf49, CD53, PRORP, CTD-2501B8.5, ZNF736, RP11-646D13.1, TOPORS, MOB1A, ZNF407, VTI1A, EFCAB14, KRABD3, HOXB2, TRGJ1, TRGJ2, AC008694.2, RPL23AP24, AC007000.10, CLRN1, WASHC5, GRK3, SLC16A13,
RP11-69H7.2, FAM13B, MON1A, CMTM6, NCKAP1L, NCOA4, RPS7P11, USP19, DCTD, KLHL18, URGCP-MRPS24, RIC1, RPL4P1, RP11-1079J22.1, GPR171, ARL6IP5, SNAP23, RP11-477G18.1, MEP1B, TRBC1, CHUK, OGDH, TGOLN2, SMCR8, MAN1A1,
EFR3A, MBNL1, MOSPD2, SDHD, SGK3, RNF216, SPDYE4, SDHAP2, APOH, AQR, TRAPPC10, GRB2, IL13RA1, DUTP6, ITCH, ADCY7, ZDHHC7, GNG8, CCDC142, TTC31, BICD2, CREBL2, ACTR3, SNX1, RP11-134G8.6,
MIS12, SLC6A6, OSBPL11, TRAPPC11, GOLGA5, NKG7, SPOPL, TNFRSF9, VPS50, ACAP2, WIPF1, PLEKHB2, KLRC1, SURF4, SLC9A2, ZDHHC20, ALG10, GIT2, DESI2, NUCLEOLINP1, NEU3, ZNF615, KRT8P46, TGFBR2, VPS11,
KHNYN, SOX15, ZAP70, MST1L, M6PR, SLC71A2, ZSCAN2, GGACT, SOAT1, CXCR3, PCYT1A, APOBEC3G, KIAA0513, TCAIM, SYNJ1, PDXDC1, MORC3, TTC32, ACOT4, RP3-467N11.2, MAPK1, UBE4A, BLTP2, MTMR10, FPGT,
ITGAL, CUL2, GNPTAB, PRPSAP2, AP5M1, AL513122.2, SLC35A5, PIK3CG, SKAP2, TBCCD1, SACM1L, RSU1, LCP1, RGL4, CYB561D1, EMB, RP11-317N8.4, TPO, ATP6V1A, LIPA, PDPK1, AC019050.1, XAGE5, SNX14, FAM91A1,
CAST, DOCK11, TBC1D2B, ARRB1, RNFT1, DAPK1, SPEF2, ACAD8, AHNAK, WDR7, FABP5P1, SH3BGRL, SLC66A3, AMACR, ZNF816, PAG1, MED23, TACC1, PDCD6IP, ZNF655, CCDC39, LEPROT, ASB2, PTPRJ, HPS5
